Organism: Homo sapiens
Source: LncTarD

Positively regulated targets (1):
- TBX5 (T-box transcription factor 5): Tetralogy of fallot, DNA methylation, cell proliferation(-);; PMID 32368852

Regulator (lncRNA or gene): TBX5-AS1:2
